Gene set: West nile encephalitis
Species: Homo sapiens
Database: Enrichr library Rare Diseases GeneRIF ARCHS4 Predictions
Set type: genes associated with a disease
Resource: https://www.ncbi.nlm.nih.gov/gene/about-generif

Genes (200):
ABCD1, ACOD1, ADAR, ADORA2A, ADPRH, AMPD3, AP5B1, APOBEC3A, APOL3, APOL6, ARAP1, ARHGAP27, BATF2, BCL3, C1QC, CASP5, CCL3L3, CCR1, CCR5, CCR7, CCRL2, CD274, CD4, CD40, CD68,
CD80, CH507-9B2.1, CMPK2, CMTR1, CSK, CTSZ, CXCL10, CXCL11, CYBA, CYTH1, DDX60, DDX60L, DHX58, DTX3L, DUSP5, EFHD2, EHD1, ELF4, ELL, EMILIN2, EPSTI1, FCGRT, FLVCR2, GBP1, GBP2,
GBP4, GMIP, GPR132, GPR84, GRAMD1A, GRN, HAPLN3, HCK, HCLS1, HELZ2, HERC6, HLA-A, HLA-B, HLA-DRB1, ICAM1, IFI35, IFI44, IFI6, IFIH1, IFIT1, IFIT2, IFIT3, IFNB1, IFNGR2, IL10,
IL10RA, IL15RA, IL1RN, IL27, IRAK2, IRF1, IRF5, IRF7, IRF9, ISG15, ISG20, ITGAX, LACTB, LAP3, LAPTM5, LCP2, LGALS9, LILRA3, LILRB1, LILRB2, LILRB3, LILRB4, LITAF, LY6E, LYN,
MAN2B1, MAPKAPK2, MGAT1, MMP19, MOB3C, MSC, MVP, MX1, MX2, MYD88, MYO1G, MYO9B, N4BP1, NADK, NCF1, NCF2, NEURL3, NFKB1, NFKB2, NFKBIE, NINJ1, NIPAL4, NLRC5, NOD2, OAS1,
OAS2, OAS3, OASL, OGFR, OSCAR, PARP10, PARP12, PARP14, PFKFB3, PI4K2B, PIK3AP1, PIK3R5, PILRA, PIM3, PLAUR, PLEKHO1, PLEKHO2, PML, PPP1R18, PRKCD, PTPN1, RAB35, RELB, RHOG, RIGI,
RIPK1, RNF19B, RPS6KA1, RSAD2, SAMD9, SAMD9L, SBNO2, SECTM1, SH3BP1, SHFL, SIGLEC1, SLAMF1, SLAMF7, SLC15A3, SLC2A6, SLC43A2, SOCS1, SOCS3, SOD2, SPHK1, SQOR, SRC, STAT1, STAT2, STAT5A,
STAT6, STX11, TAP1, TCIRG1, THEMIS2, TICAM1, TLR2, TNF, TNFAIP2, TNFAIP8, TNFRSF14, TNFRSF1B, TNFSF10, TNFSF9, TNIP1, TRAF1, TRIM21, TRIM22, TRIM25, TYMP, UNC93B1, USP18, VASP, ZC3H12A, ZNFX1
